Gene list: Gluconeogenesis Impairment in non-Alcoholic Fatty Liver Disease
Species: Homo sapiens
Database: Enrichr library Elsevier Pathway Collection
Set type: genes taking part in a curated pathway
Resource: http://www.transgene.ru/disease-pathways/

Genes (16):
PPARG LPIN1 IRS2 G6PC1 PCK1 FOXO1 IGF1R INS CEBPA PIK3R1 PDPK1 AKT1 RETN INSR LEP LDLR
